Organism: Mus musculus (genes given as human orthologs)
Source: Harmonizome dataset MPO Gene-Phenotype Associations
Set type: phenotype
Association: gene-phenotype associations from phenotyping studies of knockout mice
Measurement: association by various assays depending on phenotype

Genes (90):
SPNS2 JMJD1C CPAP FBN1 RARA HOXA10 HOXC9 FAT4 ESCO1 HOXD11 DSCC1 ASXL1 PHC2 MESP2 NACC1 PGAP1 FGFR1 PHC1 DCHS1 SUZ12 KAT2A PCGF2 LRP5 SLC44A5 NRARP
SF3B1 RPL24 PSIP1 FST NDRG2 PPP5C WNT3A FGFR3 PNN HOXD9 BMP7 SMARCAD1 NOTO ZBTB16 ZMPSTE24 ROR2 HOXA9 BRDT SOX11 PAX1 PSEN1 COL2A1 MTA1 FKBP8 ACVR2B
HOXD8 USP14 TBX18 TAPT1 DLL1 TM9SF4 RPL38 DLL3 MTF2 ASXL2 GDF11 E2F6 HOXA11 CBX5 TASP1 LRP6 DACT1 HOXA5 PYY KMT2A HOXC10 DMRT2 AXIN1 TERT NDC1
UBA2 QRFPR NKX3-2 TBX6 SP8 DNMT3B IGF2 LASP1 GNAI3 RPS7 EFNA1 COMMD3-BMI1 LFNG HOXC8 TACC3

Gene set: abnormal lumbar vertebrae morphology
any structural anomaly of any or all of the six bony segments of the spine located anterior to the sacral vertebrae and posterior to the thoracic vertebrae (Mammalian Phenotype Ontology, MP_0003049)
Link: http://www.informatics.jax.org/searches/Phat.cgi?id=MP:0003049
